Organism: Drosophila melanogaster
Source: FlyEnrichr library GO Biological Process 2018
Set type: genes annotated to a Gene Ontology biological process

Genes (41):
- Acsl (Acyl-CoA synthetase long-chain)
- babo (baboon)
- brk (brinker)
- CG14891 (uncharacterized protein)
- CG15056 (uncharacterized protein)
- cmpy (crimpy)
- Cul2 (Cullin 2)
- cv-2 (crossveinless 2)
- cv-d (crossveinless d)
- dally (division abnormally delayed)
- Dd (Dullard)
- for (foraging)
- fu (fused)
- fuss (fussel)
- GluRIIA (Glutamate receptor IIA)
- GluRIIB (Glutamate receptor IIB)
- GluRIIC (Glutamate receptor IIC)
- GluRIID (Glutamate receptor IID)
- GluRIIE (Glutamate receptor IIE)
- Gyc76C (Guanylyl cyclase at 76C)
- hiw (highwire)
- kek5 (kekkon 5)
- lili (lilipod)
- Lis-1 (Lissencephaly-1)
- Lpin (Lipin)
- magu (magu)
- MAN1 (MAN1)
- Neto (Neuropilin and tolloid-like)
- Ote (Otefin)
- p38b (p38b MAP kinase)
- piwi (P-element induced wimpy testis)
- Pngl (PNGase-like)
- sax (saxophone)
- Smurf (SMAD specific E3 ubiquitin protein ligase)
- Snoo (Sno oncogene)
- sog (short gastrulation)
- spartin (spartin)
- spict (spichthyin)
- tld (tolloid)
- tsg (twisted gastrulation)
- Ube3a (Ubiquitin protein ligase E3A)

Gene set: regulation of BMP signaling pathway (GO:0030510)
